Left Atrial Dilatation
Homo sapiens, Harmonizome dataset DisGeNET Gene-Disease Associations

Link: https://www.disgenet.org/browser/0/1/0/C0344720
Set type: disease
Association: gene-disease associations curated from genetic association studies
Measurement: genetic association by data aggregation from genome-wide association and other genetic association studies

Genes (8):
ADH1B, DBP, SHBG, SELENBP1, CCHCR1, RNASE1, ZFHX3, RAC1
